Organism: Homo sapiens
Source: Harmonizome dataset CCLE Cell Line Gene Expression Profiles
Set type: cell line
Association: gene-cell line associations by differential expression of gene across cell lines
Measurement: gene expression by microarray

High expression (306):
MT3 FGF11 B3GALT5 SLC35E1 SYNPO PFKP HOXA4 ZMIZ2 PTTG1IP RAB42 LY6S-AS1 SLC15A3 ACOX3 TMEM234 TALDO1 PDE10A AK4 EGLN1 GPRIN2 COXFA4L2 OAS3 AGPAT3 TMEM91 HILPDA ADPRS
JCAD PSMB2 SLC22A2 TLR3 NDST1 SMAD7 RIPK4 BNIP3 PPFIA4 KRABD3 SORCS3 RSPH9 VWCE B3GNT4 INSIG2 TMEM141 EGLN3 DOP1B KIAA1191 C1QL1 AHNAK CIART SPATA18 SNX31 PTCHD4
GPR146 APLN PHPT1 CALHM6 CYREN BEND5 SYT13 JAM2 PGM1 RNF216 POFUT4 NEBL ENPEP HELZ2 KCNC4 ZNF853 KCNS1 CA9 SYT9 MARCHF3 KRT2 LINC00475 EIF2AK1 MAMDC4 PARP12
NUDCD3 TRIM14 PLXNA3 ABCA17P GFAP IL15RA IFITM10 PSORS1C3 HERC6 B4GALNT2 CFAP184 B9D2 MX1 ZNF470 NIM1K TBC1D9B TAP1 ARL10 LOC100507516 NRN1 ALG9 CTSD COL23A1 GNA12 CXCL11
CSF1 CBR3 CXCL10 PSMD14 SAP30 ZC3HC1 LGI4 HYI FABP6 TNIP1 LAP3 TPI1 TGFA WIPF3 ARRDC3 MSANTD3 IFI35 SLC15A4 NFE2L3 SLC2A1 SLC22A4 ZNF311 VEGFA POU3F3 HOXA11
NFKBIE ZC3HAV1 TCEA3 SAMD9L LOC100507487 IL10RB CLEC4E HLA-G HIPK2 SYNE1 ZSWIM5 DRAM1 CCNJL ADAM12 PFKFB3 HOXA11-AS CA12 PFKL ZFAND2A CD82 PSMA1 SDK1 TTYH3 GALNT18 OSBPL3
PPP1R1A KCNMA1 KLF11 ISCA1 SIRPA ENO2 MRPS6 TMEM92 MIR210HG LOC100506271 DUSP1 ARMC10 BLOC1S2 MX2 SLC41A2 TMEM248 SLC4A2 SLC29A1 KMO BTBD10 SEC61G IFIH1 PAX2 HOXA10 IL18BP
ZNF395 CDIP1 DENND1A PML MXRA7 ALPK2 RIMKLA ATG9B FAM220A TMEM14B PLEKHA8 WDR45B PDK1 MOXD1 RELA NEFL FAM149A NUB1 GNGT1 CBR1 TRIM8 ECPAS SPAG4 FBLN7 ATF3
NCS1 ANKMY2 SLC5A3 PTGIS CLTRN HOXD11 NEURL3 RASSF4 SLC10A3 EEF1AKMT3 PDZK1IP1 PKN1 SPINK13 PFKFB4 ANKRD29 TMEM51 TRIM21 ZNF12 MAMDC2 F8 KCNIP1 CMPK2 HCG4 TFR2 FIBCD1
STBD1 AFAP1L1 PDXK KNDC1 CHAF1B ETV7 BEND7 BIRC2 TAPBP CALCR GPR39 KCTD11 LINC02901 UBE2D2 GLIS1 SERPING1 OAS2 OPTN DEPP1 ATRNL1 DPYSL4 CR1L ZBTB2 RSAD2 P4HA1
PILRA EIF2AK2 OLFML2A MNMIP1 KLF10 EGOT ELFN2 IFIT5 PRXL2C HSDL2 TRPA1 POU5F1P3 MAP3K14 PRKAR1B LINC01561 NFIL3 ABCA1 TNIP2 RAC1 TRIM22 PPP2R2C TMEM74B LPCAT1 WIPF2 NAGS
SNX7 IQCE SMURF1 FAM3A TSPAN9 ABL1 HSPA4L RTP4 FAM50A CHST15 DDO CHST3 HLA-J PGK1 TRIM44 TDRD7 ABCA3 CRYZL1 KRABD1 PPP1R15A SKP1 PSMC2 POLH IKBIP PPP2R5B
HHIPL2 NOTCH2 SIK1 BCKDK SAMHD1 ACBD5

Low expression (707):
ATG7, PCDHA3, TMCC2, HDAC5, LYG2, LOC100128176, MAGEA10, DIO3, CFTR, LOC283731, LOC151484, VGLL4, ZNF503-AS1, CCL19, INSM2, SLC4A11, S1PR2, SLC25A35, LINC00308, DUS2, BAG4, AGTR2, SPATA42, TTLL10, KRTAP3-2,
DTX1, XG, ZNF540, PCDHA5, TBATA, TLDC2, CASP5, EQTN, NRG3, PANX3, TEKT3, ERC2-IT1, POU2AF1, CXCL17, GPR85, SLC17A7, MORN5, SCARNA2, TNS4, ADORA3, SCUBE3, KLHL31, SLC6A14, MS4A2, OSBP2,
MPHOSPH10, GRIK5, PDE7B, RPS20, HSD3B1, GSG1L, RASL10B, TRMT10C, SPEG, MYRF-AS1, AOC3, PIK3R4, PLEKHG5, PLA2G6, DNAI2, SEMA6D, ASGR1, TEKT1, CYP2A6, TREML2, UBAC2-AS1, KRT75, KIAA0586, RLBP1, MAU2,
OLFM2, PPY, KLHDC8A, STRA6, CYP2B7P, LOC100506351, IGDCC3, MARCHF10, FASN, UCP1, CDX1, SPMIP5, ANGEL1, EFNA2, LIG4, IGHV3-23, GRIK2, TSSK6, PCDHA10, SULT1E1, AGR3, MCEE, C1QC, PLA2G2A, H2BC3,
YBX2, PIGR, DIRC3, LRATD1, GABRA5, ELOF1, PRSS54, RBM38, ADAMTS2, PRCD, LRFN4, TBKBP1, SUCLG1, BCL6B, F7, ACRBP, CD3D, AOC4P, SRSF5, KLHDC2, KCNQ3, GIPC3, ARHGEF25, TMEM86A, PYY2,
NFASC, CCDC57, NELL1, CCDC70, CCDC184, CLDND2, KLHDC7B, LECT2, KMT5C, TPD52L3, RHBDL1, RPAIN, ALKBH7, FMR1NB, C1QA, TNNT2, GRM1, OR5I1, IL36B, ZSWIM7, SRP54, TRAV27, PRF1, FRMD8P1, LINC00458,
LOC100507547, CADM2, LOC100130872, REEP2, KRT1, KCNN3, ATP12A, WDFY2, NECTIN1, SF3B1, SLC39A4, LINC00226, SFTPB, GUCY2F, HIPK4, WNT8B, TKTL1, PURG, FAM47B, KAZALD1, LPAR3, CEBPZ, CCSER1, AK8, MS4A7,
RBM25, LPL, ALDH6A1, LOC284865, CD53, DRD2, REG3A, BRF1, GABARAPL2, HNF4A, ZBTB11, CCDC69, LINC00615, SPEF1, SGCG, LOC100506122, TOGARAM2, LRRC2, AMER3, FMO9P, SNX4, RHBG, RNF123, RAX2, MYADML2,
SLAMF7, OR2L2, ROBO2, SLC15A2, LOC100652768, SLCO1B3, LOC339568, EDA, SERPINB13, FMO3, HR, LILRB2, FMO2, CRACDL, NTNG1, LOC400692, TUB, UQCR10, ANKRD34A, SMDT1, C14orf119, NLGN3, ENHO, SIGLEC7, EFHC2,
PROK2, STAC2, TEX14, MAST1, PNPLA7, EEF2, LY6G6C, CD22, LILRA5, DPPA5, CIMAP2, GTF3C3, MROH6, MAPKAPK5-AS1, DBIL5P, TRIM67, IL33R, LZTS1, TSNAXIP1, CNTNAP4, IVL, OXNAD1, GCOM1, ABCC8, SRGAP3-AS2,
SMOC1, GABRB3, RPL37A, ITGA2B, OR51B2, PDPN, CACNA1C, PRRG2, PROCA1, TRAPPC9, FAM228A, FBXO33, CLEC4M, ANGPT2, PLEKHH3, SNED1, PIN1P1, GFI1, MLLT1, ZXDC, CHRNB2, ZG16, COG4, DDX17, SLC12A5,
DNAH3, COX7A1, CARMIL2, KLK8, SLC16A8, BPI, UNC13D, SYCE3, YJEFN3, CPS1-IT1, EVI5L, TMEM198, LINC00173, SPN, AHSP, GPR173, NPFF, FLJ31356, MTMR8, LYVE1, HSD17B1, AMT, LOC100134368, LOC100129104, EIF3G,
FAAH2, FAM30A, CCDC171, PCSK4, FLJ32154, FGF12, ADAT3, IL2RB, IL12RB2, GGN, LOC100130502, P2RX1, SCN5A, FBLIM1, DRP2, PNN, NPPC, DMAC2L, GYG2, LRRC15, XPNPEP2, DDX28, SFRP5, GNB3, IL38,
DLGAP2, SPMIP2, NEMF, PIPOX, SIRAL2, KRT23, LENEP, MBD4, IKZF1, SEBOX, LOC728024, TSPOAP1, BMX, TTC28-AS1, PCARE, TRAV24, ASIC5, ZNF80, HRH2, VIPR1, EFCAB6, IGSF10, EXTL2, SELENOO, DCLK3,
LAX1, GFOD2, NDUFS7, DNAJB8-AS1, CARMN, CREB3L1, DLST, TMED8, LYL1, GJC2, POU2F2, LOC285847, RHOJ, TTC5, POU5F1P4, CFAP73, MORN3, ENTPD1, PPFIA2, EPB42, CYP27B1, BANF2, TIMM44, PIK3R5, DNAJC3-DT,
ABHD10, RGS16, AMN, SLC6A2, TEX35, GLP1R, NPAS4, XAB2, CFAP92, FATE1, CCER1, MYO15B, CCR9, ASGR2, SNORD8, NPM2, GCK, HSPB3, CATSPERG, CACTIN, RPGRIP1, GDPD3, TRIM31, MPO, AADAC,
LOC100133039, RTRAF, SCGB1A1, LINC02716, MPHOSPH8, CARS2, KRT79, ABCC6, DUSP26, AOC2, RTP1, LOC100506379, IL17C, CCR5, NFATC4, HPX, LGI3, LY6G6E, GSK3B, ADH6, SUSD2, UQCR11, NR4A1, LEFTY2, MYBPC3,
INSR, IRF6, LGR6, PRDM8, CRTC1, FTHL17, MYLK-AS1, PRRT1, IRF7, NAALADL1, MS4A14, LOC100130950, CELA3A, AVIL, TAS2R1, KCNAB1, CACNA1E, PDIA2, CHIA, UCHL3, MYLIP, ADGRG3, NDUFA13, HMX2, LINC00574,
RFTN2, OR2J2, TERT, KLHL28, SVEP1, CLEC2L, KLHL1, GDF5, PDP2, FRMD7, NKAIN1, MTHFSD, NEU3, MMUT, LOC151121, CDX2, TMEM186, FBXO10, EIF3L, SOCS4, C9, UPK3B, LOC100630918, WDR59, RPRML,
GSG1, CD80, WDR64, YIPF2, CFAP65, ZC3H18, PRSS21, PRR14L, TMEM176B, RPP25L, ANKRD19P, CYP26B1, WDR5B, HSPBAP1, CATSPERT, H2AC4, EXOC3L2, WNT6, FAM20A, DENND6B, SH3BP1, TEX13B, GPR78, ARMC3, IL40,
PIAS1, ABCA9, KCNH3, TRBV25-1, PMCHL2, TERF2IP, GAS7, FAM124A, SLAMF9, HS3ST4, COL10A1, NHLH1, PLAC9, ADM2, NOX3, TFAP2E, DAPL1, PRDM7, PRB4, DYNLRB2, YLPM1, MS4A6A, SLC24A3, RYR2, CAPN14,
TP53AIP1, TP53TG5, CD180, NCALD, THOC5, LOC100506860, SOX6, USHBP1, GUCA1B, PCDHA2, PDYN, APC2, PRR9, MAP3K19, DIO2, ZNF81, GRIK1, LOC145837, MPPED2, TEX101, DHFR2, FGF23, TLE2, IWS1, TRIM61,
GOLGB1, SHOC1, DHX36, CHDH, PTGDR2, SIX2, HHIP, SIRT6, NRAP, RBM26, OR1I1, LIFR-AS1, TBC1D21, COL11A2, C11orf71, PSMA8, TRIM15, HRG, IMPG2, DNASE1L2, TNFRSF13B, ANKRD55, CTU2, LST1, SAMD12,
FREM1, FAM78A, CADPS, PPP2R5C, SNORA74A, ZNF276, CTNND2, VIP, MAIP1, LOC375196, ITIH4, LOC100506258, TRIP11, MRPL54, SSTR3, KIF5A, CFAP61, PCDHGC5, LILRB3, ABCA7, POLR2F, COL3A1, SOAT2, KCNJ5, PDE8B,
CLEC4GP1, TSGA10IP, USF3, MUSK, NXNL1, PSME4, ADAM22, GATA4, NEUROG2, PRKACG, C22orf46P, KCNJ6, RBP4, TPSAB1, GJA10, FRAT1, LOC100505658, RFPL3S, MMP16, GLRX5, SEC62, CNTFR, RSPO4, SLC43A2, INPP5K,
DPEP1, B3GNT3, MRPS25, PMCHL1, SOX13, LINC00326, SPX, CDH5, CRBN, C14orf180, PKLR, FCMR, POF1B, LINC00518, OR10J1, CSNK2A2, FBN3, LOC100506476, CA13, RD3, PRPH, KRTAP3-1, ATP5MJ, PNCK, MTNR1A,
UQCRC2, NR1I2, SERPINA10, SLC39A3, MEIS1, HMGXB4, TMEM108, KCNK17, GRM7, MAPK3, BTNL3, DCXR, GK, HES5, CDKN2A-AS1, PCDH10, IL10, MKX, KLHL6, PDGFRB, UMODL1-AS1, SYN3, GSTM5, TRIM10, ACP3,
ANKRD24, ASPNAT, KRT83, ERH, TIMM22, ACP5, FBXL19-AS1, CMKLR1, DLG4, RBFOX1, PNMT, STAR, IL2RG, CCDC12, S1PR5, MLIP, DUSP21, CLBA1, PHETA2, DDC, EDNRB, ATP4B, INPP5J, RMP64, C1orf210,
C5AR2, LOC100506071, IGLV4-3, AP3B2, B4GALNT3, PNLIPRP2, MFAP4

Gene list: TUHR10TKB
A immortal human kidney-derived cell line cell that has the characteristics: Japanese renal carcinoma cells expressing HLA-A2402. Cell growth is slow. (Cell Line Ontology, CLO_0050896)
